Organism: Homo sapiens
Source: Harmonizome dataset CTD Gene-Chemical Interactions
Set type: chemical
Association: gene-chemical associations by manual literature curation
Measurement: association by literature curation

Genes (50):
- AHR (aryl hydrocarbon receptor)
- AR (androgen receptor)
- BCL2 (BCL2 apoptosis regulator)
- CASP3 (caspase 3)
- CASP7 (caspase 7)
- CASP9 (caspase 9)
- CDH2 (cadherin 2)
- CYCS (cytochrome c, somatic)
- CYP2B6 (cytochrome P450 family 2 subfamily B member 6)
- CYP3A4 (cytochrome P450 family 3 subfamily A member 4)
- EPHX1 (epoxide hydrolase 1)
- EPHX2 (epoxide hydrolase 2)
- ESR1 (estrogen receptor 1)
- ESR2 (estrogen receptor 2)
- FYN (FYN proto-oncogene, Src family tyrosine kinase)
- GABRA1 (gamma-aminobutyric acid type A receptor subunit alpha1)
- GABRA2 (gamma-aminobutyric acid type A receptor subunit alpha2)
- GABRB2 (gamma-aminobutyric acid type A receptor subunit beta2)
- GABRG2 (gamma-aminobutyric acid type A receptor subunit gamma2)
- GABRR1 (gamma-aminobutyric acid type A receptor subunit rho1)
- GFAP (glial fibrillary acidic protein)
- GJA1 (gap junction protein alpha 1)
- GJB2 (gap junction protein beta 2)
- GPX1 (glutathione peroxidase 1)
- GRIN1 (glutamate ionotropic receptor NMDA type subunit 1)
- GRM5 (glutamate metabotropic receptor 5)
- HMOX1 (heme oxygenase 1)
- IL6 (interleukin 6)
- JUN (Jun proto-oncogene, AP-1 transcription factor subunit)
- MAP2K1 (mitogen-activated protein kinase kinase 1)
- MAP2K2 (mitogen-activated protein kinase kinase 2)
- MAPK1 (mitogen-activated protein kinase 1)
- MAPK3 (mitogen-activated protein kinase 3)
- NGF (nerve growth factor)
- NR1I2 (nuclear receptor subfamily 1 group I member 2)
- NR1I3 (nuclear receptor subfamily 1 group I member 3)
- PARP1 (poly(ADP-ribose) polymerase 1)
- PRKCD (protein kinase C delta)
- PRL (prolactin)
- RAF1 (Raf-1 proto-oncogene, serine/threonine kinase)
- RXRA (retinoid X receptor alpha)
- SHBG (sex hormone binding globulin)
- SLC18A2 (solute carrier family 18 member A2)
- SLC22A1 (solute carrier family 22 member 1)
- SLC6A3 (solute carrier family 6 member 3)
- SNCA (synuclein alpha)
- TGFB1 (transforming growth factor beta 1)
- TJP1 (tight junction protein 1)
- TNF (tumor necrosis factor)
- VEGFA (vascular endothelial growth factor A)

Gene list: Dieldrin
An organochlorine insecticide that has formula C12H8Cl6O. (Chemical Entities of Biological Interest Ontology, CHEBI_34696)
Link: http://ctdbase.org/detail.go?type=chem&acc=D004026
